Organism: Homo sapiens
Source: GenCC gene-disease validity submissions

Genes (1):
- SNCA (synuclein alpha): definitive (autosomal dominant, Ambry Genetics); strong (autosomal dominant, Genomics England PanelApp); strong (autosomal dominant, Labcorp Genetics (formerly Invitae)) PMID:2171555 PMID:9197268

Disease: autosomal dominant Parkinson disease 4
Identifier: MONDO:0011562
